# MCM complex loading

Organism: Schizosaccharomyces pombe
Source: Gene Ontology annotations
Aspect: biological process
Evidence codes: IMP mutant phenotype

The protein localization process in which two MCM complexes become associated with chromatin at replication origins. MCM loading begins when origin-bound ORC and Cdc6 (Cdc18 in fission yeast) recruit one MCM2-7/Cdt1 complex to the origin, includes formation of a succession of intermediate complexes and ATP hydrolysis-dependent Mcm2-7 ring closure, and ends when two MCM hexamers fully encircle DNA, and are oriented head-to-head. The double hexamer is inactive for DNA unwinding. MCM loading takes place during G1 phase, and precedes CMG complex assembly.

Genes annotated directly (1):
- cdc18 (MCM loader): involved in, IMP PMID:10747035; IMP PMID:11532929

Identifier: GO:0140530
Synonyms: MCM complex loading at replication origin; MCM double hexamer formation at replication origin
Parent terms: is a cell cycle process; is a protein-DNA complex assembly; part of nuclear cell cycle DNA replication initiation
